microRNA set: CTB-96E2.7
Species: Homo sapiens
Database: miEAA, NPInter mature

microRNAs (3):
hsa-miR-542-3p, hsa-miR-330-3p, hsa-miR-6835-3p
